Gene set: KLHL2
Species: Homo sapiens
Database: Enrichr library BioPlex 2017
Set type: proteins that physically interact with the named protein or belong to its complex
Resource: http://bioplex.hms.harvard.edu/

Genes (51):
ARHGEF7, DIABLO, SAMD1, XIAP, DCTN6, TCF25, DCTN4, GPRASP2, EPDR1, DCTN5, KLHL12, WNK1, CCDC8, TRIM8, ACTR10, RRBP1, APPL1, SIPA1L1, GIT2, FBXO33, CUL3, IMPDH1, PIK3C2B, ACTR1A, WNK3,
RNPS1, FBXL17, DCTN3, DCTN2, KLHL3, OBSL1, DNAJC13, DCTN1, SCYL1, ACIN1, KLHL17, PHLDB3, USP28, TRIM9, ACTR1B, UCKL1, FBXW8, UPRT, FHIP2A, CASK, CUL7, TRIM47, TSPAN5, UCK1, YARS2,
KEAP1
